Gene set: CADOES1
Species: Homo sapiens
Database: Harmonizome dataset Achilles Cell Line Gene Essentiality Profiles
Set type: cell line
Association: gene-cell line associations by sensitivity of cell line to gene knockdown
Measurement: relative cell proliferation

Increased fitness (256):
RDH10, LRRK2, POLR1B, RAD23A, SLC5A11, ZSCAN20, TSHZ3, SIM2, ZNF484, DDX24, KIF17, HOXB4, GPR32, TICAM2, DLST, ABO, KITLG, TBC1D8B, SGO1, SMPD3, DTX1, CCNA2, PGD, TWIST2, USP37,
CXCL6, XPR1, KIR2DS1, AK1, ZNF791, SMAD5, LOC650157, IGFBP4, COXFA4L2, BMAL1, DGKB, ANXA8L1, EXOSC9, P3H2, MDH1, ZNF554, TMED7-TICAM2, ARHGEF25, H2AJ, LPAR2, CACNG4, TAF11, SLC12A5, SNRPA, UFC1,
L3MBTL1, TRAF1, RPL22, HOXB6, RPRD1A, EIF2B2, TMED10, DDX3X, UBA1, KLRC3, ATP5F1D, ACAA1, SRSF1, ABLIM3, RFX1, SLC12A8, APLP1, DAG1, ZNF83, KIR3DL3, UGGT1, TAF10, ARHGDIB, THBS1, PSMA1,
SREBF1, PAFAH1B1, DYNLT3, PPARD, TACC3, RHPN2, KIR2DS2, CYP24A1, NTRK1, SFTPB, JAK3, ZNF696, GDF10, BTF3, CHML, TRIM45, RAB11FIP4, GPR141, SALL1, RBX1, PTGDS, MICAL2, NDUFB10, BUB1, ADCK5,
TRIP4, PDE6A, PDCD4, NUCB1, MRC2, CDC7, PDE7A, CNGB3, ASPH, S100B, BTAF1, TMED2, C1QA, KIR2DS5, CD300C, AP1G1, ADGRF5, A2ML1, ARPC2, NFAT5, RAD52, PTPN11, TAAR2, DDX41, RPS6,
PLOD3, KCNG4, GDF15, H2AC8, SLC25A22, DDX31, APOBEC3H, NPTX2, KRAS, BCAP29, BTF3L4, SLX9, TWIST1, HOXC8, NAALAD2, UBR2, TRPC7, HNRNPM, ZNF217, HMGB2, PHB1, AKR1B1, GFPT1, ZNF787, HCK,
ADRA1B, FBN2, CHST14, PPWD1, MCM4, SMAD9, RCN2, H4C9, CRYBB2, PHKG2, HTR2C, CELA2A, PLCH1, KIFC1, WNT5A, FCER1A, LRFN1, BCS1L, CRYAA, PLCB4, CASP7, IRS2, API5, RPS19, PCDHB11,
OAT, TP53, CYP26B1, DHX58, MCM2, PAPSS2, POLR2G, RBBP6, RAB35, NEK1, FBXW4P1, RNF34, BRD2, P2RX7, CAP1, PSMA8, RPL32, ZNF140, H2AC6, TFRC, LOC390877, PGK2, NOG, IL10RB, FOXD4L4,
ZSCAN4, SNRPB2, SMARCA5, DOCK5, NR3C2, CDK11B, FOXD4L5, B3GNT5, SLAMF7, RAP1B, GRAP, TASP1, SOS2, DSCAM, SIRPA, IARS1, GPX1, RPSAP9, BAAT, PIK3CA, SOX4, IDS, H3C8, FAT2, GK,
ZNF655, MOGAT1, PIK3CG, MYBL2, GSR, DELEC1, LILRB1, SSX2B, SCRT1, CDC34, AKR1A1, H2AC16, TBX3, AFG3L1P, PCDHGA5, KLRB1, PPP2R2A, H1-10, PACSIN1, NXF3, G3BP2, KISS1, KRT6B, KLK11, RNF181,
ABCD2, SNRNP200, POLR2D, PCDHGC3, TRIM26, CPQ

Decreased fitness (239):
DCP1A, SUGT1, VANGL1, WFDC11, TIPRL, RAP2C, TCN2, ADGRE5, LEPROT, CALB1, SLC25A33, CNTRL, CITED2, KAT5, DEGS2, RHBDD2, PRDM10, MS4A2, POC1A, THRA, IKBKB, PYROXD1, LSAMP, WFDC10B, CHFR,
PLPP4, FMNL1, S100A10, DDHD2, HYAL1, SLCO4A1, HSD17B2, LY75-CD302, RAB15, ZNF16, CLN8, NAAA, UGT1A4, SLC39A1, ERG, CLXN, TMED7, PLK2, CLTA, UGT1A7, AASDHPPT, EPHB1, ZWILCH, SLC16A14, IFNA2,
ZNF25, GAMT, SEC23B, SLC25A40, SEC24D, MERTK, RALGAPA1, ANXA4, FLCN, ITGA7, KISS1R, ASF1B, PURA, CACNB4, HMGCS2, INSM2, KLK12, CD99, DCLRE1B, CKLF-CMTM1, MRGPRD, SRPRB, KIF5B, MOCS2, FGF3,
RNF13, GREB1, B3GNT2, H2BC3, BMP15, BST1, MS4A4A, SPTLC1, ISL1, MUL1, GAB1, PPM1D, PDE6G, TM9SF2, TREML2, HNRNPA3P1, SACS, TSTD2, ADH6, DTX3L, PROKR2, REG1B, PLA2G2A, P2RY10, ZBTB33,
HTR2B, FAF2, INHBA, POR, RHOT1, IKZF2, ZNF222, DMBT1, SLC12A3, APBB1, RETSAT, HLA-DRB6, CDKL4, KCNJ15, RHPN1, IDH1, GLS2, VAMP7, WSB2, BIRC2, HSPA1B, LMO1, AOX1, LOC652119, GPR135,
RAB23, OR51V1, ITPKA, EFNA2, TSPOAP1, GPR174, SATL1, ATCAY, MTA3, HCN1, SRPRA, ARF5, PRKDC, GRK5, NME1-NME2, SMPDL3A, PARP10, SAR1B, SPR, OR13A1, TRPM2, PSEN1, DSG4, CAMK1, RNF144B,
MEF2A, REG3A, SPINK4, KCNH3, ADAMTS1, AP3D1, PRPF38B, BTK, ZNF234, OR2G3, RNF17, GRIN2B, CD302, SCARF1, FBXW2, UNC5C, GSDME, COX4I1, ADK, XPOT, CHRNG, LGI1, FER, NUDT7, TSC2,
HMGCS1, AKNA, TRIM7, SLC35E2B, TRAF4, CYP11A1, ZNF595, IMPACT, IFNA21, DLX6, UBAC2, MSANTD2, BPNT2, RBMS1, LPA, DNASE2B, ANKRD17, IGLL1, LMO4, MMP8, NANP, TRIML1, GALNT3, SGPP2, OR10A5,
IRF2BPL, TNFRSF19, KRTAP5-2, MCHR1, UVRAG, RTRAF, TRIP11, RBP5, C5, LSR, CD163, FZD4, RGS4, KIR3DX1, RSAD1, GLRX2, MVD, PCSK4, PYCR2, CCL24, ADGRG6, DYRK1B, UBE2J1, ZNF107, AWAT2,
OR10A2, SAFB, RBM15, LRRFIP2, USP20, RGS18, CHRFAM7A, AGFG1, ZEB2, BMP2K, MAP3K15, MADD, RALBP1, SLC6A7
